Curated Gene Ontology annotations of one organism
Evidence codes: ISS sequence or structural similarity

GTPase activity (molecular function, GO:0003924)
- L (RNA-directed RNA polymerase L): enables, ISS

host cell cytoplasm (cellular component, GO:0030430)
- N (Nucleoprotein): located in, ISS

Organism: Rinderpest virus (strain RBOK)
